Factor: ZFP36 (ZFP36 zinc finger CCCH-type) (part 3 of 3)
Species: Homo sapiens
Database: GTRD 20.06
Method: at least one ChIP-seq meta-cluster of the factor in the promoter, -1000 to +100 bp from the transcription start site

Bound genes, continued:
NLGN2, NLRC5, NLRP12, NLRP6, NLRX1, NME1, NME1-NME2, NME6, NMNAT1, NMRAL1, NMRK2, NMT1, NMUR1, NOB1, NOC2L, NOC3L, NOC4L, NOCT, NOD2, NOL11, NOL3, NOL4L, NOL8, NOM1, NOP35P1,
NOP53, NOPCHAP1, NORAD, NOS3, NOSIP, NOTCH1, NOTCH2P1, NOTUM, NOX5, NOXA1, NOXO1, NPAT, NPC1, NPC1L1, NPC2, NPHP3, NPHP3-ACAD11, NPHP4, NPHS1, NPL, NPLOC4, NPM1, NPM1P25, NPR3, NPRL3,
NPW, NQO2, NQO2-AS1, NR1D2, NR1H2, NR1H3, NR2C2, NR2F1, NR2F1-AS1, NR2F2, NR2F6, NR3C1, NR4A1, NR4A2, NR4A3, NR5A1, NREP, NRF1, NRG4, NRM, NRP2, NRSN2, NRSN2-AS1, NRTN, NSD3,
NSFL1C, NSG1, NSG2, NSL1, NSMCE1-DT, NSUN4, NSUN6, NT5DC3, NT5DC4, NT5M, NTF3, NTF4, NTN3, NTN4, NUAK2, NUBPL, NUCB1, NUCB2, NUDT18, NUDT3, NUF2, NUMA1, NUMBL, NUP153, NUP214,
NUP35, NUP37, NUP43, NUP62CL, NUP88, NUP98, NUS1, NUTF2, NYAP1, NYNRIN, OAS1, OAS2, OAT, OBSCN-AS1, OBSL1, OCIAD1, OCLN, OCRL, ODAD1, ODAD4, ODC1, ODF2, ODF2-AS1, OFD1, OGFOD2,
OGT, OLAH, OLFM1, OLFM2, OLFML2B, OPA1, OPA3, OPRL1, OR1C1, OR2H2, OR4X1, OR6S1, OR7E14P, OR7E158P, ORAI1, ORAI3, ORC2, ORC4, ORC6, ORMDL3, OSBP2, OSBPL3, OSBPL6, OSGEPL1, OSGEPL1-AS1,
OSGIN1, OSGIN2, OSM, OSMR, OST4, OTOF, OTOG, OTOP2, OTUB2, OTUD3, OTUD4, OTUD5, OTUD7A, OTUD7B, OTULIN, OTULIN-DT, OTX1, OVAAL, OVOL1, OVOL2, OVOL3, OVOS2P, OXSM, P2RX4, P2RX6,
P2RY1, P2RY11, P2RY6, P2RY8, P3H3, P3H4, P4HA1, P4HA2, P4HB, P4HTM, PABIR1, PABIR2, PABPC1, PABPC1L, PACC1, PACRG, PACRGL, PACS2, PACSIN1, PACSIN3, PADI1, PADI4, PAFAH2, PAIP1, PALM,
PALM3, PALMD, PAM, PAM16, PANK2, PAOX, PAPLN, PAPPA, PAQR4, PAQR7, PAQR8, PARAIL, PARD6B, PARK7, PARL, PARN, PARP1, PARPBP, PARVB, PARVG, PAWR, PAWRP1, PAX6, PAX9, PAXBP1,
PBK, PBLD, PCAT7, PCBD2, PCBP1-AS1, PCBP2, PCBP3, PCBP4, PCDH1, PCDHGB3, PCDHGC3, PCGF3-AS1, PCIF1, PCK2, PCLAF, PCMT1, PCNT, PCNX1, PCNX4, PCNX4-DT, PCOLCE2, PCSK4, PCYT1A, PDAP1, PDCD11,
PDCD2, PDCL3, PDE11A, PDE2A, PDE2A-AS1, PDE4A, PDE4C, PDE4DIPP6, PDE6D, PDE7B-AS1, PDE8A, PDGFB, PDGFRB, PDHA1, PDIA4, PDIA5, PDIA6, PDIK1L, PDK1, PDK2, PDLIM1, PDLIM2, PDLIM4, PDLIM7, PDP2,
PDRG1, PDS5A, PDXDC1, PDXK, PDZD2, PDZD9, PEA15, PEAR1, PEBP1, PEBP4, PEDS1, PEDS1-UBE2V1, PELATON, PELI3, PELP1, PELP1-DT, PEPD, PER2, PEX10, PEX26, PEX3, PFAS, PFKFB3, PFKFB3-AS1, PFKFB4,
PFKL, PFKM, PFN2, PFN4, PGAM1, PGAM5, PGAP2, PGBD5, PGD, PGLS, PGLS-DT, PGP, PGPEP1, PGR, PHACTR2, PHAX, PHB2, PHC2, PHETA1, PHETA2, PHF1, PHF10, PHF13, PHF14, PHF19,
PHF20L1, PHF21A, PHF21B, PHF23, PHF8, PHKB, PHKG2, PHLDA2, PHLDB1, PHLDB3, PHLPP1, PHOSPHO1, PHPT1, PHRF1, PHTF1, PHYH, PHYHD1, PHYHIP, PI4K2A, PI4K2B, PI4KA, PIANP, PIAS3, PICALM, PIDD1,
PIERCE1, PIERCE2, PIEZO1, PIEZO2, PIF1, PIGA, PIGB, PIGBOS1, PIGC, PIGF, PIGK, PIGO, PIGP, PIGQ, PIGV, PIH1D1, PIK3C2B, PIK3CA, PIK3CA-DT, PIK3R1, PIK3R2, PIK3R5, PIK3R6, PIKFYVE, PILRB,
PIM3, PIP4P2, PIP5K1C, PIP5KL1, PISD, PISRT1, PITPNA, PITPNB, PITPNM1, PITPNM2-AS1, PITPNM3, PITX3, PJA1, PKD2, PKD2L2, PKIA, PKM, PKMYT1, PKN1, PKN3, PKP3, PKP4, PLA2G10IP, PLA2G1B, PLA2G6,
PLAAT3, PLAG1, PLB1, PLCB2, PLCD1, PLCD3, PLCXD2, PLD1, PLD2, PLD3, PLEC, PLEK2, PLEKHA2, PLEKHA3, PLEKHA5, PLEKHA6, PLEKHA7, PLEKHF1, PLEKHF2, PLEKHG1, PLEKHG2, PLEKHG4, PLEKHG5, PLEKHJ1, PLEKHM1,
PLEKHM3, PLIN4, PLIN5, PLK1, PLK3, PLK5, PLLP, PLOD1, PLOD2, PLPBP, PLPP3, PLPP6, PLSCR1, PLXDC1, PLXNA2, PLXNC1, PLXND1, PMAIP1, PMFBP1, PMS2CL, PNKP, PNLIPRP1, PNMT, PNPLA4, PNPLA6,
PNRC1, PNRC1-DT, PNRC2, POC1A, PODNL1, POFUT1, POFUT2, POFUT3, POFUT4, POGLUT1, POLD1, POLD3, POLD4, POLDIP3, POLE2, POLE3, POLE4P1, POLG, POLG-DT, POLG2, POLM, POLR1B, POLR2C, POLR2F, POLR2F-AS1,
POLR2J4, POLR2L, POLR3A, POLR3B, POLR3C, POLR3E, POLR3G, POLR3K, POLRMT, POM121C, POMGNT1, POMT1, POR, PORCN, PORCN-DT, POU2AF1, POU2F3, POU6F2, PPA2, PPARD, PPARGC1B, PPDPF, PPEF1, PPFIA1, PPFIA3,
PPHLN1, PPIA, PPIG, PPIL3, PPIL6, PPIP5K2, PPM1A, PPM1F, PPM1G, PPM1J, PPM1N, PPP1CA, PPP1CB, PPP1R13B, PPP1R14A, PPP1R14B, PPP1R14B-AS1, PPP1R15A, PPP1R15B, PPP1R16A, PPP1R16B, PPP1R18, PPP1R1B, PPP1R26, PPP1R26-AS1,
PPP1R37, PPP1R3D, PPP1R3E, PPP1R3F, PPP2R2C, PPP2R5A, PPP2R5B, PPP2R5C, PPP2R5CP, PPP4R2, PPP4R3B, PPP4R3B-DT, PPP6C, PPP6R1, PPT2, PPT2-EGFL8, PPTC7, PQBP1, PRADC1, PRADX, PRAM1, PRAME, PRAME-AS, PRAMENP, PRCP,
PRDM1, PRDM10, PRDM10-DT, PRDM11, PRDM16, PRDM5, PRDM8, PRDX1, PRDX2, PRDX6, PREB, PRELID3B, PRELID3BP11, PRELP, PREP, PREX1, PRF1, PRICKLE1, PRIM1, PRIM2, PRKAB1, PRKAB2, PRKACA, PRKAG1, PRKAR1B,
PRKAR1B-AS1, PRKCA, PRKCD, PRKCG, PRKCH, PRKCSH, PRKCZ, PRKCZ-DT, PRKD2, PRKD3, PRKD3-DT, PRKN, PRKRIP1, PRLR, PRMT1, PRMT2IP, PRMT3, PRMT5, PRMT5-DT, PRMT9, PRO1804, PRORSD1P, PROSER1, PRPF18, PRPF3,
PRPF4, PRPSAP1, PRR14, PRR16, PRR22, PRR5, PRR5L, PRRG2, PRRG4, PRRT1, PRRT1B, PRRT3, PRRT4, PRSS16, PRSS22, PRSS27, PRSS35, PRSS47P, PRSS53, PRSS56, PRTN3, PRUNE1, PRXL2C, PSAT1, PSD4,
PSENEN, PSIP1, PSMA4, PSMB1, PSMB3, PSMB4, PSMB7, PSMC1, PSMC2, PSMC3IP, PSMC6, PSMD11, PSMD13, PSMD3, PSMD5, PSMD9, PSME3, PSMF1, PSMG2, PSMG4, PSORS1C1, PSRC1, PSTK, PTBP1, PTCD1,
PTDSS2, PTEN, PTER, PTGES3, PTGES3L, PTGES3L-AARSD1, PTK2B, PTK6, PTK7, PTMA, PTOV1, PTPDC1, PTPN11, PTPN22, PTPN23, PTPN23-DT, PTPN4, PTPN6, PTPN7, PTPRCAP, PTPRH, PTPRS, PTPRU, PTRH1, PTS,
PTTG1IP, PUDP, PUM1, PUM2, PURB, PURG, PUS1, PVALB, PWWP3A, PXK, PXYLP1, PYCR1, PYCR2, PYGB, PYGM, PYM1, PYROXD1, PYROXD2, QKI, QRFP, QSOX1, QSOX2, QTGAL, QTRT1, R3HCC1,
R3HDM4, R3HDML, RAB11A, RAB11B, RAB11FIP1, RAB11FIP4, RAB11FIP5, RAB21, RAB27A, RAB29, RAB2B, RAB30, RAB30-DT, RAB31, RAB33B, RAB35, RAB35-AS1, RAB37, RAB3A, RAB3IL1, RAB3IP, RAB3IP-DT, RAB4A, RAB4A-AS1, RAB4B,
RAB5A, RAB6A, RAB7A, RAB8A, RABAC1, RABEP2, RABGAP1L, RABGGTA, RABIF, RABL6, RAC1, RAD18, RAD23A, RAD51AP2, RAD52, RAD54L, RADIL, RAET1G, RAET1K, RAF1, RAG1, RAI1, RAI14, RAI2, RALA,
RALB, RALBP1, RALGDS, RAMP1, RANBP1, RANBP3, RANBP3-DT, RANBP6, RANBP9, RAP1A, RAP1GAP, RAP1GDS1, RAP2B, RAP2C, RAPGEF1, RAPGEF3, RAPGEF6, RAPH1, RARA, RARB, RARS1, RASA1, RASA2, RASAL1, RASAL2-AS1,
RASD1, RASGEF1B, RASGEF1C, RASGRF1, RASGRP2, RASGRP3, RASIP1, RASL10A, RASL12, RASSF2, RASSF3, RASSF4, RASSF5, RB1CC1, RBBP4, RBBP5, RBBP6, RBBP8, RBBP9, RBIS, RBL2, RBM10, RBM14, RBM14-RBM4, RBM19,
RBM23, RBM25, RBM28, RBM33, RBM33-DT, RBM34, RBM39, RBM45, RBM47, RBM4B, RBM6, RBMXL1, RBPMS, RBSN, RBX1, RC3H1, RC3H1-DT, RC3H2, RCC1L, RCC2-AS1, RCHY1, RCL1, RCOR2, RCSD1, RDH10-AS1,
RDH13, RDUR, RECQL, REEP6, REG4, REL, RELB, RELT, REPIN1, REPS1, RER1, RERE, RESP18, REST, RETSAT, REV1, REV3L, REX1BD, REXO1, REXO4, RFC3, RFFL, RFK, RFTN1, RFX1,
RFX2, RFX3, RFXANK, RGL2, RGL3, RGL4, RGS10, RGS14, RGS19, RGS3, RGS5, RGS9, RHAG, RHBDD1, RHBDD3, RHBDF1, RHBDL1, RHBG, RHCE, RHEX, RHNO1, RHOB, RHOBTB2, RHOBTB2-AS1, RHOF,
RHOG, RHOQ, RHOT2, RIC8B, RIF1, RILP, RIMOC1, RIN1, RIN3, RIOK1, RIOK3, RIPK1, RIPK2, RIPOR1, RIPOR3, RLF, RMC1, RMDN1, RMND1, RMND5B, RMP24, RMP24P1, RN7SKP91, RN7SL160P, RN7SL3,
RN7SL337P, RN7SL346P, RN7SL363P, RN7SL36P, RN7SL399P, RN7SL45P, RN7SL645P, RN7SL665P, RN7SL698P, RN7SL736P, RN7SL73P, RN7SL75P, RN7SL814P, RNA5SP146, RNA5SP155, RNA5SP21, RNA5SP283, RNA5SP89, RNASE4, RNASEL, RNASET2, RND2, RNF11, RNF115, RNF123,
RNF135, RNF167, RNF168, RNF185, RNF19A, RNF2, RNF207, RNF213, RNF216, RNF217, RNF220, RNF224, RNF24, RNF38, RNF4, RNF43, RNF7, RNF8, RNH1, RNPS1, RNU1-19P, RNU1-22P, RNU1-38P, RNU1-5P, RNU1-8P,
RNU11, RNU12, RNU2-19P, RNU2-37P, RNU2-9P, RNU4-1, RNU4ATAC2P, RNU5E-1, RNU5E-4P, RNU6-1036P, RNU6-103P, RNU6-1241P, RNU6-1276P, RNU6-1281P, RNU6-1310P, RNU6-16P, RNU6-244P, RNU6-307P, RNU6-403P, RNU6-431P, RNU6-453P, RNU6-560P, RNU6-664P, RNU6-797P, RNU6-919P,
RNU6-991P, RNU6ATAC18P, RNU7-124P, RNU7-181P, RNU7-27P, RNVU1-14, RNVU1-15, RNVU1-21, RNVU1-27, RNVU1-28, RNVU1-2A, RNVU1-3, RNVU1-31, RNVU1-4, RNY1, RNY3P11, RO60, ROGDI, ROM1, ROR2, RP9P, RPA1, RPAIN, RPAP1, RPAP2,
RPEL1, RPL10, RPL10A, RPL12, RPL17P16, RPL21, RPL21P114, RPL22, RPL22L1, RPL23AP89, RPL24, RPL24P6, RPL26, RPL26L1, RPL26L1-AS1, RPL27, RPL29, RPL30P12, RPL32P23, RPL35, RPL35AP6, RPL35P5, RPL36, RPL37, RPL38,
RPL5, RPL5P24, RPL6, RPL7AP74, RPL7P25, RPL7P30, RPLP0P2, RPN2, RPP14, RPS10, RPS10-NUDT3, RPS14, RPS15, RPS15A, RPS15P9, RPS16P4, RPS18, RPS20, RPS20P28, RPS20P29, RPS27A, RPS3, RPS3P7, RPS4X, RPS6,
RPS6KA1, RPS6KC1, RPS6KL1, RPS6P1, RPS7, RPS7P1, RPS9, RPSAP31, RPTOR, RPUSD2, RRAGA, RRBP1, RREB1, RRM2, RRM2B, RRP1, RRP15, RRP8, RRS1, RRS1-DT, RSBN1, RSL24D1, RSPH14, RSPH3, RSPO1,
RSRC1, RSRP1, RSU1, RTEL1, RTEL1-TNFRSF6B, RTF1, RTN4, RTN4R, RTN4RL1, RTP4, RUBCNL, RUFY3, RUFY4, RUMY1, RUNDC1, RUNX2, RUSC1, RUSC1-AS1, RUSC2, RUSF1, RUSF1-DT, RUVBL1, RUVBL1-AS1, RUVBL2, RWDD2B,
S100A11, S100A16, S100A4, S100A9, S100PBP, S1PR1, S1PR4, SACK1A, SACK1D, SACK1F, SACK1G, SACM1L, SAFB, SALL2, SAMD11, SAMD14, SAMD3, SAMD4A, SAMD4B, SAMHD1, SAMM50, SAMSN1, SAP30, SAP30-DT, SAPCD2,
SAR1B, SARAF, SARDH, SARS2, SART1, SASH1, SASS6, SAT2, SATB2, SATB2-AS1, SAXO1, SAXO2, SAXO5, SAXO6, SBDS, SBDSP1, SBF2, SBK2, SBNO2, SC5D, SCAF11, SCAMP4, SCAND1, SCAND3, SCARA5,
SCARNA2, SCARNA21B, SCAT1, SCFD1, SCG2, SCIRT, SCML2, SCML4, SCN4B, SCN8A, SCN9A, SCNN1D, SCNN1G, SCP2, SCRN1, SCRN2, SCTR-AS1, SCUBE1, SCYL1, SDAD1P1, SDC3, SDC4, SDCBP, SDCBP2, SDCCAG8,
SDE2, SDHA, SDHAF3, SDHAP2, SDHB, SDK1, SDK2, SDSL, SEC11A, SEC13, SEC14L1, SEC14L2, SEC14L4, SEC16A, SEC22B, SEC22C, SEC63, SECISBP2L, SELENOH, SELENOS, SELENOT, SELPLG, SEMA3B, SEMA3G, SEMA4A,
SEMA4B, SEMA4C, SEMA4F, SEMA6B, SEMA7A, SENP1, SENP6, SEPTIN2, SEPTIN5, SEPTIN7P13, SEPTIN9, SERAC1, SERF2, SERP1, SERPINA1, SERPINB9, SERPINF2, SERPING1, SERPINH1, SERTAD1, SERTAD2, SERTAD3, SET, SETD1A, SETD1B,
SETD2, SETD3, SETD5, SETD6, SETD9, SF3A2, SF3A3, SF3B3, SF3B6, SFI1, SFRP4, SFT2D3, SFTA2, SFTPC, SFXN2, SFXN4, SFXN5, SGCA, SGK1, SGK2, SGK3, SGMS1, SGSM1, SGSM3, SH2B1,
SH2B2, SH2B3, SH2D2A, SH2D3A, SH2D3C, SH2D5, SH2D6, SH3BGR, SH3BGRL3, SH3BP1, SH3BP5, SH3GL1, SH3GLB1, SH3PXD2A, SH3PXD2B, SH3RF2, SH3TC1, SHANK1, SHANK2, SHARPIN, SHBG, SHF, SHFL, SHKBP1, SHOX2,
SHPK, SIAH2, SIGIRR, SIGLEC1, SIGLEC14, SIGLEC5, SIGLEC6, SIK2, SIL1, SINHCAF, SIPA1L3, SIRAL2, SIRT1, SIRT3, SIRT6, SKIC2, SKIL, SKP1, SLA, SLAMF6, SLAMF8, SLBP, SLC12A4, SLC12A8, SLC13A3,
SLC14A2, SLC15A3, SLC16A1, SLC18B1, SLC1A5, SLC1A6, SLC23A1, SLC24A1, SLC25A1, SLC25A10, SLC25A13, SLC25A18, SLC25A19, SLC25A20, SLC25A23, SLC25A24, SLC25A25, SLC25A29, SLC25A36, SLC25A37, SLC25A42, SLC25A43, SLC25A48, SLC25A51, SLC26A9,
SLC27A4, SLC29A3, SLC29A4, SLC2A1, SLC2A1-DT, SLC2A2, SLC2A9-AS1, SLC30A3, SLC30A5, SLC30A6, SLC30A6-DT, SLC35A5, SLC35B1, SLC35B2, SLC35C1, SLC35E1, SLC35E3, SLC35F1, SLC36A1, SLC37A3, SLC37A4, SLC38A1, SLC38A10, SLC38A4-AS1, SLC38A5,
SLC38A6, SLC39A11, SLC39A13, SLC39A3, SLC39A4, SLC39A8, SLC43A2, SLC44A1, SLC44A4, SLC45A4, SLC48A1, SLC49A3, SLC4A11, SLC4A3, SLC4A5, SLC52A3, SLC5A10, SLC5A5, SLC60A1, SLC61A1, SLC67A1, SLC6A1-AS1, SLC6A12, SLC6A20, SLC6A6,
SLC7A10, SLC7A7, SLC8A2, SLC8B1, SLC9A1, SLC9A3-OT1, SLC9A5, SLC9A6, SLC9A7P1, SLC9A8, SLCO3A1, SLF2, SLFN11, SLTM, SLX9, SMAD2, SMAD3, SMAD6, SMAD7, SMARCA2, SMARCA4, SMARCC2, SMARCD1, SMARCD2, SMASR,
SMC3, SMCHD1, SMCO4, SMG1, SMG1P3, SMG6, SMG7, SMG7-AS1, SMG8, SMIM10L2B, SMIM12, SMIM14, SMIM14-DT, SMIM2-AS1, SMIM29, SMPD1, SMPD2, SMPD4, SMPD4BP, SMPDL3B, SMTN, SMU1, SMUG1-AS1, SMUG1P1, SMYD3,
SMYD4, SNAI1, SNAP29, SNAP47, SNAP91, SNAPC2, SNAPC4, SND1, SNF8, SNHG10, SNHG11, SNHG15, SNHG17, SNHG20, SNHG25, SNHG32, SNHG4, SNHG5, SNHG7, SNORA13, SNORA50C, SNORA57, SNORD104, SNORD12C, SNORD15A,
SNORD3J, SNORD48, SNORD54, SNPH, SNRNP25, SNRNP27, SNRPA1, SNRPA1-DT, SNRPB, SNRPB2, SNRPD2, SNRPD3, SNRPE, SNUPN, SNX1, SNX10, SNX10-AS1, SNX11, SNX12, SNX14, SNX15, SNX16, SNX18, SNX19, SNX21,
SNX29, SNX29P2, SNX30, SNX30-DT, SNX33, SNX4, SNX5, SNX8, SNX9, SOCS2, SOCS2-AS1, SOCS5, SOCS7, SORBS3, SORCS2, SORD, SORD2P, SORT1, SOS1, SOST, SP140L, SP2, SP3, SP5, SP8,
SPACA6, SPAG1, SPAG4, SPAG5, SPAG7, SPART, SPATA17, SPATA2, SPATA20, SPATA4, SPATS2, SPC24, SPCS2, SPCS3-AS1, SPDEF, SPECC1, SPEG, SPG21, SPI1, SPIDR, SPIN2B, SPIN3, SPINK4, SPINT2, SPIRE2,
SPMIP4, SPMIP8, SPOCD1, SPOP, SPPL2A, SPPL2B, SPRED2, SPRR2C, SPRTN, SPRY2, SPRYD3, SPRYD4, SPSB1, SPTAN1, SPTB, SPTBN1, SPTBN4, SPTLC2, SQSTM1, SRC, SRCAP, SRCIN1, SREBF1, SRF, SRGAP1,
SRGAP2, SRGAP3, SRI, SRM, SRP72P2, SRP9, SRPK1, SRPK2, SRPRA, SRRD, SRRM1, SRRM2, SRRM2-AS1, SRRM3, SRSF11, SRSF2, SRSF3, SRSF4, SRSF5, SRXN1, SS18L2, SSBP1, SSBP2, SSBP3, SSBP3P5,
SSBP4, SSC4D, SSH3, SSNA1, SSPN, SSPN-AS1, SSPOP, SSR1, SSR3, SSTR3, SSUH2, ST20, ST20-MTHFS, ST3GAL1, ST3GAL2, ST6GAL1, ST6GALNAC3, ST6GALNAC6, ST7-OT4, STAB2, STAG3, STAP2, STAR, STARD10, STARD4-AS1,
STARD7, STARD8, STAT1, STAU1, STC2, STEAP1, STEAP1B-AS1, STEAP3, STEAP3-AS1, STH, STIM1, STK10, STK16, STK17A, STK26, STK3, STK32C, STK35, STK4, STK4-DT, STMN3, STMP1, STOML1, STOML2, STON2,
STPG1, STPG3, STPG3-AS1, STRA6, STRADA, STRIP1, STRN3, STRN4, STT3A, STT3A-AS1, STT3B, STUM, STX10, STX11, STX12, STX16, STX16-NPEPL1, STX18, STX18-AS1, STX1A, STX4, STX5, STX5-DT, STX6, STXBP1,
STXBP3, STXBP5, STXBP5L, STYXL1, SUB1, SUCLG2-DT, SUGT1, SUGT1-DT, SUGT1P1, SUGT1P3, SULF2, SULT2B1, SUMF2, SUN2, SUPT3H, SUPT5H, SUSD1, SVIL, SVOP, SYBU, SYCE2, SYF2, SYMPK, SYN1, SYN3,
SYNCRIP, SYNE2, SYNE3-AS1, SYNGAP1, SYNGR1, SYNGR2, SYNGR3, SYNJ1, SYNJ2, SYNM, SYNPO, SYNPO2L-AS1, SYNRG, SYP, SYS1, SYT12, SYT17, SYT5, SYT7, SYT8, SYTL1, SYTL4, SZRD1, SZT2, TAB1,
TACC1, TACO1, TADA3, TAF10, TAF12, TAF13, TAF1B, TAF1C, TAF3, TAF4, TAF6, TAGAP, TAGAP-AS1, TAGLN2, TAL1, TANC2, TANGO2, TANK, TAOK3, TAP2, TARID, TARS2, TARS3, TAT-AS1, TATDN3,
TBC1D10A, TBC1D10B, TBC1D10C, TBC1D12, TBC1D13, TBC1D14, TBC1D17, TBC1D19, TBC1D2, TBC1D20, TBC1D22A, TBC1D24, TBC1D2B, TBC1D4, TBC1D5, TBC1D8, TBCD, TBCK, TBL1X, TBL3, TBP, TBR1, TBX1, TBX10, TBX18,
TBX21, TBX3, TCAM1P, TCAP, TCEA1, TCEA2, TCEAL1, TCF12, TCF3, TCF7, TCFL5, TCHP, TCIRG1, TCN2, TCP11L2, TCTN1, TCTN3, TDP1, TDP2, TDRD10, TDRD7, TDRKH, TDRKH-AS1, TEAD2, TEAD3,
TECPR1, TEDC1, TEFM, TEKT5, Telomerase-vert, TERC, TESC, TESMIN, TET3, TEX261, TEX28, TEX38, TEX48, TEX53, TFAM, TFAP2A, TFCP2, TFCP2L1, TFDP1, TFE3, TFEB, TFF1, TFPI2, TFRC, TG,
TGFA, TGFBR3, TGFBR3L, TGIF1, TGIF2, TGM2, TGS1, TH2LCRR, THADA, THAP11, THAP12, THAP8, THAP9, THBS1, THBS4, THOC2, THRAP3, THSD4, THUMPD1, THUMPD2, THUMPD3-AS1, TIA1, TIAL1, TICRR, TIGAR,
TIGD6, TIMM17B, TIMM29, TIMM44, TIMM50, TIMP1, TINAGL1, TINCR, TIPARP, TIPE1, TIPIN, TJP1, TJP2, TJP3, TK1, TK2, TKFC, TKT, TKTL1, TLCD1, TLCD4, TLE2, TLE4, TLE5, TLE6,
TLL2, TLR1, TLR5, TLX2, TM2D3, TM4SF19-AS1, TM6SF1, TM7SF2, TM7SF3, TMA16, TMBIM4, TMBIM6, TMC4, TMC6, TMC7, TMC8, TMCC2, TMCC3, TMCO6, TMED1, TMED2, TMED3, TMED4, TMED7, TMED7-TICAM2,
TMEFF1, TMEFF2, TMEM101, TMEM108, TMEM120B, TMEM123, TMEM123-DT, TMEM125, TMEM130, TMEM131, TMEM132A, TMEM132D-AS1, TMEM134, TMEM135, TMEM139, TMEM147, TMEM147-AS1, TMEM14B, TMEM14B-DT, TMEM14C, TMEM150A, TMEM151B, TMEM154, TMEM161A, TMEM161B,
TMEM161B-DT, TMEM164, TMEM167B, TMEM169, TMEM177, TMEM179B, TMEM181, TMEM184C, TMEM186, TMEM187, TMEM191B, TMEM191C, TMEM198, TMEM200A, TMEM200B, TMEM203, TMEM208, TMEM221, TMEM222, TMEM223, TMEM231, TMEM242, TMEM243, TMEM248, TMEM25,
TMEM250, TMEM254, TMEM256, TMEM258, TMEM259, TMEM260, TMEM266, TMEM267, TMEM271, TMEM273, TMEM275, TMEM277P, TMEM37, TMEM38B, TMEM39A, TMEM40, TMEM41A, TMEM41B, TMEM43, TMEM44, TMEM50A, TMEM51, TMEM51-AS1, TMEM54, TMEM59L,
TMEM62, TMEM64, TMEM65, TMEM68, TMEM69, TMEM70, TMEM82, TMEM87A, TMEM87B, TMEM9, TMEM91, TMEM94, TMIGD3, TMLHE, TMOD1, TMOD3, TMPPE, TMPRSS11F, TMPRSS13, TMPRSS4, TMPRSS6, TMPRSS9, TMSB4X, TMSB4XP4, TMT1A,
TMX4, TNFAIP3, TNFRSF10C, TNFRSF10D, TNFRSF13B, TNFRSF18, TNFRSF1A, TNFRSF1B, TNFRSF21, TNFRSF9, TNFSF13B, TNFSF18, TNFSF9, TNK2, TNKS, TNNI3, TNNT1, TNNT2, TNPO1, TNPO2, TNRC18, TNRC6B, TNRC6C, TNRC6C-AS1, TOB1-AS1,
TOB2, TOGARAM2, TOM1L2, TOMM20P2, TOMM34, TOMM40, TOMM5, TOP3B, TOP6BL, TOR1B, TOX4, TP53BP2, TP53I11, TP53I3, TP53INP2, TP73, TPCN1, TPD52L1, TPD52L2, TPGS1, TPM1, TPM4, TPP1, TPRA1, TPRN,
TPST2, TPT1, TPTEP1, TRA2B, TRABD, TRABD2B, TRADD, TRAF2, TRAF3IP2-AS1, TRAF3IP3, TRAF6, TRAFD1, TRAJ23, TRAJ35, TRAJ49, TRAK1, TRAM1, TRAM2-AS1, TRAPPC12, TRAPPC14, TRAPPC2, TRAPPC2L, TRAPPC5, TRAPPC6B, TRAPPC8,
TRAPPC9, TRAV41, TRDMT1, TREX1, TREX2, TRG-AS1, TRGV7, TRGV8, TRIAP1, TRIB1, TRIB2, TRIM11, TRIM13, TRIM14, TRIM24, TRIM25, TRIM26, TRIM35, TRIM36, TRIM37, TRIM4, TRIM44, TRIM45, TRIM56, TRIM62,
TRIM65, TRIM68, TRIM8, TRIOBP, TRIP10, TRIP4, TRMT1, TRMT10B, TRMT10C, TRMT13, TRMT2A, TRMT6, TRMT61A, TRMT61B, TRMU, TRPM4, TRPV1, TRPV3, TRPV4, TSC1, TSC22D2, TSC22D3, TSC22D4, TSEN15, TSEN34,
TSFM, TSGA10, TSLIG1, TSLIG3B, TSLIG3C, TSLP, TSN, TSPAN10, TSPAN16, TSPAN18, TSPAN31, TSPAN4, TSPAN5, TSPEAR-AS1, TSR3, TSSK6, TTC12, TTC12-DT, TTC16, TTC22, TTC27, TTC28-AS1, TTC3, TTC36-AS1, TTC39A,
TTC4, TTC41P, TTC6, TTC7B, TTC9C, TTL, TTLL1, TTLL1-AS1, TTLL11, TTLL12, TTLL5, TTLL9, TTYH2, TTYH3, TUBA1B, TUBA1C, TUBA3FP, TUBA4A, TUBAL3, TUBB4B, TUBB8, TUFM, TUFT1, TULP2, TULP3,
TUT1, TVP23B, TWF2, TWF2-DT, TWSG1, TWSG1-DT, TXN, TXNDC12, TXNDC15, TXNDC16, TXNDC2, TXNDC9, TXNIP, TXNRD1, TXNRD2, TYK2, TYRO3, TYROBP, TYW3, TYW5, U2AF1L4, U2AF2, U6, UAP1, UBA52,
UBAC2-AS1, UBASH3A, UBASH3B, UBB, UBC, UBE2D3, UBE2E1, UBE2F, UBE2F-SCLY, UBE2H, UBE2L3, UBE2M, UBE2Q1, UBE2S, UBE2V1, UBE2V1P4, UBE2Z, UBE4B, UBFD1, UBIAD1, UBL3, UBL7, UBL7-DT, UBP1, UBQLN1,
UBQLN2, UBQLN4, UBR3, UBR4, UBR5, UBTF, UBXN1, UBXN10, UBXN11, UBXN2A, UBXN6, UBXN7, UBXN7-AS1, UCHL5, UCKL1, UCP2, UGGT1, UGT2B11, ULBP1, ULK3, ULK4, UNC119, UNC13A, UNC13D, UNC45A,
UNC5B, UNC93B1, UNG, UNKL, UPF1, UPF3A, UPP2, UQCC1, UQCC2, UQCR11, UROS, USB1, USE1, USF2, USF3, USH1G, USHBP1, USP14, USP2, USP2-AS1, USP20, USP21, USP24, USP3, USP3-AS1,
USP30, USP31, USP32, USP34, USP34-DT, USP35, USP39, USP4, USP42, USP43, USP47, USP7, USP8, USP9X, USPL1, UTP6, UTS2B, UVRAG, VAC14, VAMP1, VAMP4, VAMP8, VARS1, VARS2, VASP,
VAT1, VAV1, VAV3, VCL, VDAC1, VDAC1P13, VDAC2, VGF, VGLL2, VGLL4, VIL1, VILL, VIM, VIM-AS1, VIPAS39, VIPR1, VKORC1, VKORC1L1, VMP1, VNN3P, VPS13C, VPS13D, VPS25, VPS26A, VPS26B,
VPS28, VPS33A, VPS35, VPS36, VPS37B, VPS37C, VPS37D, VPS51, VPS52, VPS72, VPS9D1, VRK2, VRK3, VSIG10L, VSTM2L, VTA1, VTRNA1-2, VTRNA1-3, VWA1, VWA7, VWA8, VWA8-AS1, VWDE, VXN, WAC,
WARS1, WAS, WASL, WASL-DT, WBP1, WBP4, WDFY1, WDFY3, WDFY3-AS2, WDFY4, WDR1, WDR24, WDR25, WDR26, WDR31, WDR36, WDR38, WDR43, WDR45, WDR47, WDR5, WDR54, WDR6, WDR62, WDR70,
WDR83, WDR83OS, WDR87, WDR97, WEE2-AS1, WFDC10A, WFDC3, WFIKKN2, WHRN, WHSC1L2P, WIPI1, WIZ, WNK2, WNT10A, WNT2B, WRAP53, WRAP73, WRNIP1, WSCD1, WSCD2, WT1, WT1-AS, WWC3, WWOX, WWTR1,
XCR1, XKR4-AS1, XKR9, XPA, XPNPEP1, XPO1, XPO6, XPOTP1, XPR1, XRCC2, XRCC3, XRCC5, XRN2, XRRA1, XTBD1, XXYLT1, XXYLT1-AS2, XYLB, XYLT1, YAF2, YARS1, YDJC, YIF1B, YIPF2, YIPF4,
YIPF5, YIPF6, YJU2B, YKT6, YPEL3, YPEL3-DT, YTHDF1, YTHDF2, YWHAG, YWHAQ, YWHAZ, Y_RNA, Z82214.1, Z85994.1, Z93241.1, Z97205.1, Z97653.1, Z99916.1, ZBBX, ZBED1, ZBED6, ZBTB17, ZBTB18, ZBTB2, ZBTB25,
ZBTB38, ZBTB4, ZBTB40, ZBTB45, ZC3H10, ZC3H11A, ZC3H12A, ZC3H12C, ZC3H12D, ZC3H14, ZC3H18, ZC3H7B, ZC3H8, ZC3HAV1, ZC3HC1, ZCCHC2, ZCCHC4, ZCCHC7, ZCWPW1, ZCWPW2, ZDHHC12, ZDHHC17, ZDHHC1P1, ZDHHC24, ZDHHC5,
ZDHHC7, ZDHHC8, ZER1, ZFAND2A, ZFAND2A-DT, ZFAS1, ZFHX3-AS1, ZFP14, ZFP36, ZFP41, ZFP62, ZFPL1, ZFR, ZFX, ZFX-AS1, ZFYVE1, ZFYVE21, ZFYVE28, ZFYVE9, ZGLP1, ZKSCAN2, ZKSCAN2-DT, ZKSCAN5, ZMIZ1-AS1, ZMYM2,
ZMYM6, ZMYND8, ZNF107, ZNF138, ZNF143, ZNF143-AS1, ZNF146, ZNF148, ZNF165, ZNF174, ZNF18, ZNF189, ZNF19, ZNF20, ZNF205, ZNF213, ZNF213-AS1, ZNF22-AS1, ZNF221, ZNF224, ZNF236, ZNF236-DT, ZNF24, ZNF252P, ZNF252P-AS1,
ZNF266, ZNF273, ZNF276, ZNF280D, ZNF282, ZNF283, ZNF284, ZNF286A, ZNF292, ZNF3, ZNF319, ZNF324, ZNF329, ZNF34, ZNF341, ZNF341-AS1, ZNF343, ZNF354A, ZNF362, ZNF384, ZNF385A, ZNF385C, ZNF391, ZNF395, ZNF407,
ZNF407-AS1, ZNF408, ZNF414, ZNF445, ZNF446, ZNF451, ZNF460, ZNF460-AS1, ZNF461, ZNF473, ZNF487, ZNF490, ZNF493, ZNF501, ZNF514, ZNF527, ZNF529, ZNF548, ZNF554, ZNF557, ZNF558, ZNF565, ZNF569, ZNF570, ZNF575,
ZNF579, ZNF581, ZNF584, ZNF589, ZNF598, ZNF608, ZNF611, ZNF621, ZNF626, ZNF639, ZNF641, ZNF649, ZNF654, ZNF670, ZNF670-ZNF695, ZNF680, ZNF696, ZNF706, ZNF708, ZNF721, ZNF746, ZNF747, ZNF749, ZNF76, ZNF77,
ZNF770, ZNF773, ZNF775, ZNF778, ZNF785, ZNF786, ZNF792, ZNF8, ZNF8-DT, ZNF8-ERVK3-1, ZNF805, ZNF808, ZNF83, ZNF839, ZNF84, ZNF84-DT, ZNF843, ZNF862, ZNF865, ZNF878, ZNF91, ZNFX1, ZNHIT1, ZNHIT2, ZNHIT3,
ZNRF1, ZNRF2, ZNRF4, ZRANB2, ZRANB2-DT, ZSCAN12, ZSCAN25, ZSCAN31, ZSCAN32, ZSCAN5A, ZSCAN9, ZSWIM3, ZSWIM4, ZSWIM6, ZYX, ZZEF1, ZZZ3
